Organism: Xenopus laevis
Source: Xenbase phenotype annotations

Genes whose perturbation gives this phenotype (1):
- exosc9.L (exosome component 9 L homeolog): morpholino injection PMID:26546114

Phenotype: increased size of the goblet cell
An increase in the size of the goblet cell.
Identifier: XPO:0103380
Synonyms: enlarged goblet cell
